Gene set: neuron
Species: Homo sapiens
Database: Harmonizome dataset GeneRIF Biological Term Annotations
Description: A grayish or reddish granular cell with specialized processes that is the fundamental functional unit of nervous tissue. (BRENDA Tissue and Enzyme Source Ontology, BTO_0000938)
Set type: biological term
Association: gene-biological term associations from literature-supported statements describing functions of genes
Measurement: association by literature curation

Genes (199):
ADCYAP1R1, AGRN, AIFM1, AKT1, ALDH1A1, ALS2, ANO2, ANOS1, APOE, APP, AR, ASCL4, ASIC3, ATF2, ATL1, ATP7A, BASP1, BCL2L1, BDNF, BSCL2, BTBD10, BTG2, C9orf72, CALB1, CAPN1,
CASP9, CDK9, CDKL5, CHAT, CHMP2B, CITED1, COL17A1, COPA, CREB1, CSNK2A2, CTH, CTSB, CTSL, CUL5, CX3CR1, CXCL8, DAB1, DCTN1, DCX, DISC1, DNAJB2, DRD1, DRD2, EMP1, ENO2,
EPM2A, EPO, ERLIN2, ESR1, ESR2, EZH2, FAS, FASLG, FGF10, FGF2, FGFR1, FKBP1A, FOXA2, FUS, GAL, GARS1, GAS7, GDNF, GEMIN2, GH1, GLRX2, GPNMB, GRN, GSK3B, GSX2,
HCN1, HCN2, HIF1A, HMOX1, HNRNPA1, HNRNPA2B1, HSPA12A, HSPB1, HSPB2, HTR1A, HTR6, HTT, IGF1, IL2, IL6, INS, JAK2, KCNJ2, KCNJ6, KCNK18, KCNS3, KDSR, KIF5C, KISS1, LIX1,
LOC643387, LRRK2, MAPT, MECP2, MET, MMP2, MMP9, MUSK, MYCN, NAV1, NAV3, NEFH, NEUROG2, NFIA, NGF, NGFR, NHLRC1, NOP56, NOS1, NPY, NR4A1, NR4A2, NRG1, NRXN1, NTF3,
NTNG2, NTS, OLIG1, OLIG2, OTX2, PABPC1, PAFAH1B1, PFN1, PHPT1, PIK3CA, PITX3, PLEKHG5, PNPLA6, PRKN, PRNP, PSEN1, PTEN, RAB5A, RASGRF2, RBFOX3, RCAN1, REEP1, RELN, RET, RIT1,
RPS15, RPS6, RUNX3, S100B, SCN1B, SCN8A, SCN9A, SHH, SIN3A, SLC16A2, SMN1, SMN2, SMURF2, SNAP25, SNCA, SOD1, SOX2, SPAST, SPG7, SPP1, SRRD, STAT3, STX1A, TAC1, TAC3,
TARDBP, TFAM, TGFB1, TGFBR2, TH, TIA1, TLE1, TLX3, TNFRSF1A, TOX3, TP73, TPH2, TREM2, TSC1, TUBB3, VAPB, VCP, VEGFA, VGF, WNT3, WT1, WWOX, XIAP, ZMYND11
